Organism: Homo sapiens
Source: miEAA, GO Annotations indirect mature

microRNAs (456):
hsa-miR-635, hsa-miR-940, hsa-miR-6731-5p, hsa-miR-107, hsa-miR-4648, hsa-miR-5580-5p, hsa-miR-1324, hsa-miR-4690-5p, hsa-miR-4701-3p, hsa-miR-4253, hsa-miR-762, hsa-miR-6130, hsa-miR-146a-5p, hsa-miR-15b-5p, hsa-miR-6749-3p, hsa-miR-4517, hsa-miR-4745-5p, hsa-miR-4762-5p, hsa-miR-378a-5p, hsa-miR-6883-5p, hsa-miR-4659b-5p, hsa-miR-29b-3p, hsa-miR-664a-5p, hsa-miR-6808-5p, hsa-miR-620,
hsa-miR-6785-5p, hsa-miR-29c-3p, hsa-miR-6839-3p, hsa-miR-873-3p, hsa-miR-548e-3p, hsa-miR-6783-3p, hsa-miR-676-3p, hsa-miR-4728-5p, hsa-miR-759, hsa-miR-153-5p, hsa-miR-218-5p, hsa-miR-6884-5p, hsa-miR-6507-3p, hsa-miR-6742-3p, hsa-miR-181c-3p, hsa-miR-6809-3p, hsa-miR-670-3p, hsa-miR-4738-5p, hsa-miR-500a-5p, hsa-miR-4492, hsa-miR-144-3p, hsa-miR-494-3p, hsa-miR-934, hsa-miR-130b-5p, hsa-miR-6801-3p,
hsa-miR-1193, hsa-miR-519e-5p, hsa-miR-579-3p, hsa-miR-424-5p, hsa-miR-1237-3p, hsa-miR-3667-3p, hsa-miR-5695, hsa-miR-6836-3p, hsa-miR-1343-3p, hsa-miR-346, hsa-miR-616-3p, hsa-miR-1233-3p, hsa-miR-6865-3p, hsa-miR-1-3p, hsa-miR-6893-5p, hsa-miR-3929, hsa-miR-26b-3p, hsa-miR-939-3p, hsa-miR-6765-5p, hsa-miR-6780a-3p, hsa-miR-3689b-3p, hsa-miR-196a-5p, hsa-miR-195-5p, hsa-miR-4286, hsa-miR-4443,
hsa-miR-24-3p, hsa-miR-4446-5p, hsa-miR-331-3p, hsa-miR-6756-3p, hsa-miR-6736-5p, hsa-miR-6769b-3p, hsa-miR-4726-3p, hsa-miR-99a-5p, hsa-miR-767-5p, hsa-miR-224-3p, hsa-miR-7703, hsa-miR-3183, hsa-miR-520c-3p, hsa-miR-1250-3p, hsa-miR-6756-5p, hsa-miR-4495, hsa-miR-3973, hsa-miR-4531, hsa-miR-7106-5p, hsa-miR-5093, hsa-miR-629-3p, hsa-miR-551b-5p, hsa-miR-4292, hsa-miR-2276-3p, hsa-miR-522-3p,
hsa-miR-578, hsa-miR-130a-3p, hsa-miR-589-5p, hsa-miR-4498, hsa-miR-6720-5p, hsa-miR-302d-5p, hsa-miR-4484, hsa-miR-6799-5p, hsa-miR-519d-5p, hsa-miR-4463, hsa-miR-3124-3p, hsa-miR-98-5p, hsa-miR-6892-3p, hsa-miR-6512-3p, hsa-miR-6832-5p, hsa-miR-200c-3p, hsa-miR-6758-5p, hsa-miR-421, hsa-miR-20b-3p, hsa-miR-4421, hsa-miR-5011-5p, hsa-miR-197-5p, hsa-miR-149-5p, hsa-miR-377-5p, hsa-miR-1229-5p,
hsa-miR-1285-3p, hsa-miR-4797-5p, hsa-miR-186-5p, hsa-miR-4283, hsa-miR-1304-3p, hsa-miR-6854-5p, hsa-miR-379-5p, hsa-miR-152-3p, hsa-miR-6887-3p, hsa-miR-6088, hsa-miR-6845-3p, hsa-miR-3185, hsa-miR-6856-5p, hsa-miR-4776-3p, hsa-miR-3688-3p, hsa-miR-3064-5p, hsa-miR-432-5p, hsa-miR-30b-5p, hsa-miR-6129, hsa-miR-4478, hsa-miR-567, hsa-miR-548ar-3p, hsa-miR-6504-5p, hsa-miR-3940-5p, hsa-miR-1276,
hsa-miR-4772-3p, hsa-miR-485-5p, hsa-miR-1249-5p, hsa-miR-30b-3p, hsa-miR-7160-5p, hsa-miR-141-5p, hsa-miR-4510, hsa-miR-766-3p, hsa-miR-6791-5p, hsa-miR-16-5p, hsa-miR-2115-3p, hsa-miR-3182, hsa-miR-361-5p, hsa-miR-423-3p, hsa-miR-6133, hsa-miR-4446-3p, hsa-miR-513b-3p, hsa-miR-124-3p, hsa-miR-198, hsa-miR-4507, hsa-miR-151b, hsa-miR-1260b, hsa-miR-302c-3p, hsa-miR-505-3p, hsa-let-7a-2-3p,
hsa-miR-455-5p, hsa-miR-4770, hsa-miR-661, hsa-miR-1306-5p, hsa-miR-515-5p, hsa-miR-6866-5p, hsa-miR-1178-5p, hsa-miR-6797-5p, hsa-miR-10a-5p, hsa-miR-3120-3p, hsa-miR-34a-5p, hsa-miR-6832-3p, hsa-miR-361-3p, hsa-miR-6508-3p, hsa-miR-6805-5p, hsa-miR-4272, hsa-miR-3606-5p, hsa-miR-30d-5p, hsa-miR-4723-3p, hsa-miR-3187-5p, hsa-miR-1304-5p, hsa-miR-7111-3p, hsa-miR-665, hsa-miR-6864-3p, hsa-miR-9-5p,
hsa-miR-137-3p, hsa-miR-5088-3p, hsa-miR-140-3p, hsa-miR-4677-3p, hsa-miR-6741-3p, hsa-miR-6876-3p, hsa-miR-1233-5p, hsa-miR-615-3p, hsa-miR-3671, hsa-miR-455-3p, hsa-miR-6733-5p, hsa-miR-197-3p, hsa-miR-30e-3p, hsa-miR-583, hsa-miR-143-3p, hsa-miR-127-3p, hsa-miR-7150, hsa-miR-106b-5p, hsa-miR-508-5p, hsa-miR-424-3p, hsa-miR-3529-5p, hsa-miR-6851-5p, hsa-miR-7110-3p, hsa-miR-5696, hsa-miR-30e-5p,
hsa-miR-548az-3p, hsa-miR-185-3p, hsa-miR-2355-3p, hsa-miR-6086, hsa-miR-5193, hsa-miR-539-5p, hsa-miR-6511a-5p, hsa-miR-7-5p, hsa-miR-5699-3p, hsa-miR-155-5p, hsa-miR-1262, hsa-miR-4505, hsa-miR-10b-5p, hsa-let-7a-5p, hsa-miR-6778-5p, hsa-miR-4708-3p, hsa-miR-484, hsa-miR-206, hsa-miR-490-5p, hsa-miR-133b, hsa-miR-3689c, hsa-miR-6846-3p, hsa-miR-4687-3p, hsa-miR-15a-5p, hsa-miR-3652,
hsa-miR-5002-5p, hsa-miR-6721-5p, hsa-miR-6859-3p, hsa-miR-6812-3p, hsa-miR-653-5p, hsa-miR-3132, hsa-miR-6076, hsa-miR-4750-3p, hsa-miR-519e-3p, hsa-miR-6873-5p, hsa-miR-26b-5p, hsa-miR-1225-3p, hsa-miR-6081, hsa-miR-486-5p, hsa-miR-297, hsa-miR-204-5p, hsa-miR-520a-5p, hsa-miR-93-5p, hsa-miR-4255, hsa-miR-7153-5p, hsa-miR-5189-5p, hsa-miR-190a-3p, hsa-miR-298, hsa-miR-6792-3p, hsa-miR-525-5p,
hsa-miR-5197-3p, hsa-miR-203b-3p, hsa-miR-132-3p, hsa-miR-4708-5p, hsa-miR-6089, hsa-miR-138-2-3p, hsa-miR-6849-3p, hsa-miR-4687-5p, hsa-miR-1827, hsa-miR-335-5p, hsa-miR-3145-5p, hsa-miR-1910-3p, hsa-miR-520f-3p, hsa-miR-128-3p, hsa-miR-892b, hsa-miR-6766-5p, hsa-miR-4640-5p, hsa-miR-6780a-5p, hsa-miR-548ad-3p, hsa-miR-96-5p, hsa-miR-192-5p, hsa-miR-6779-5p, hsa-miR-429, hsa-miR-3909, hsa-miR-3681-3p,
hsa-miR-5590-5p, hsa-miR-4725-5p, hsa-miR-3618, hsa-miR-4430, hsa-miR-370-5p, hsa-miR-133a-3p, hsa-miR-548a-3p, hsa-miR-3123, hsa-miR-612, hsa-miR-626, hsa-miR-545-5p, hsa-miR-4287, hsa-miR-3649, hsa-miR-4793-3p, hsa-miR-149-3p, hsa-miR-6881-3p, hsa-miR-5001-5p, hsa-miR-211-5p, hsa-miR-3127-3p, hsa-miR-3662, hsa-miR-1200, hsa-miR-199b-5p, hsa-miR-4451, hsa-miR-9500, hsa-miR-6817-3p,
hsa-miR-101-3p, hsa-miR-23b-5p, hsa-miR-6885-5p, hsa-miR-4709-3p, hsa-miR-17-5p, hsa-miR-1283, hsa-miR-3924, hsa-miR-1270, hsa-miR-4699-5p, hsa-miR-200b-3p, hsa-miR-515-3p, hsa-miR-6504-3p, hsa-miR-664b-3p, hsa-miR-6783-5p, hsa-miR-4726-5p, hsa-miR-1825, hsa-miR-532-3p, hsa-miR-4691-5p, hsa-miR-548f-3p, hsa-miR-148b-3p, hsa-miR-148a-3p, hsa-miR-4698, hsa-miR-655-5p, hsa-miR-7159-5p, hsa-miR-4685-3p,
hsa-miR-6515-5p, hsa-miR-1238-3p, hsa-miR-6774-5p, hsa-miR-548v, hsa-miR-526b-5p, hsa-miR-6862-5p, hsa-miR-199a-5p, hsa-miR-1183, hsa-miR-30c-5p, hsa-miR-122b-5p, hsa-miR-3646, hsa-miR-3614-5p, hsa-miR-339-5p, hsa-miR-7158-5p, hsa-miR-6077, hsa-miR-6807-5p, hsa-miR-4679, hsa-miR-769-3p, hsa-miR-4516, hsa-miR-6890-3p, hsa-miR-1271-5p, hsa-miR-328-5p, hsa-miR-302b-5p, hsa-miR-498-5p, hsa-miR-944,
hsa-miR-4284, hsa-miR-142-3p, hsa-miR-7974, hsa-miR-3191-5p, hsa-miR-6882-5p, hsa-miR-21-5p, hsa-miR-6502-3p, hsa-miR-4434, hsa-miR-182-5p, hsa-miR-3908, hsa-let-7g-3p, hsa-miR-4659a-5p, hsa-miR-542-3p, hsa-miR-6860, hsa-miR-6852-3p, hsa-miR-103a-3p, hsa-miR-6073, hsa-miR-29a-3p, hsa-miR-6829-3p, hsa-miR-6810-3p, hsa-miR-6833-3p, hsa-miR-3689a-3p, hsa-miR-3620-3p, hsa-miR-544a, hsa-miR-301a-3p,
hsa-miR-4311, hsa-miR-556-5p, hsa-miR-6739-5p, hsa-miR-23a-5p, hsa-miR-187-5p, hsa-miR-138-5p, hsa-miR-6778-3p, hsa-miR-4721, hsa-miR-580-3p, hsa-let-7d-5p, hsa-miR-33b-3p, hsa-miR-216a-3p, hsa-miR-224-5p, hsa-miR-106a-5p, hsa-miR-20a-5p, hsa-miR-6838-5p, hsa-miR-2115-5p, hsa-miR-122-5p, hsa-miR-4794, hsa-miR-221-3p, hsa-miR-6741-5p, hsa-miR-499b-5p, hsa-miR-4649-3p, hsa-miR-1273h-5p, hsa-miR-4786-5p,
hsa-miR-5582-3p, hsa-miR-151a-5p, hsa-miR-4489, hsa-miR-92a-3p, hsa-miR-3689d, hsa-miR-4481, hsa-miR-4779, hsa-miR-30a-5p, hsa-miR-4650-3p, hsa-miR-6500-3p, hsa-miR-4697-3p, hsa-miR-23a-3p, hsa-miR-3672, hsa-miR-328-3p, hsa-miR-6127, hsa-miR-6776-5p, hsa-miR-5703, hsa-miR-6797-3p, hsa-miR-3153, hsa-miR-6791-3p, hsa-miR-8085, hsa-miR-5584-5p, hsa-miR-497-5p, hsa-miR-3140-5p, hsa-miR-27a-3p,
hsa-miR-146b-5p, hsa-miR-145-5p, hsa-miR-3977, hsa-miR-4768-5p, hsa-miR-5787, hsa-miR-222-3p

microRNA set: serine-type endopeptidase inhibitor activity (GO:0004867)
